Organism: Homo sapiens
Source: DisGeNET, all sources
Class: Laboratory Procedure

Score 0.1 to 0.3 (17):
ABO, CHRM3, ICA1, IL6R, ITPR1, SERPINE2, WT1, SORBS2, PLCL2, RNF220, VPS13D, TC2N, EFCAB13, MDGA2, KSR2, MIR99AHG, SH2D7

Disease: Soluble Interleukin 6 Receptor Measurement
UMLS: C3897558
